# (S)-FTY720P

Organism: Homo sapiens
Source: DSigDB
Evidence: ChEMBL activity

Targets (1):
- S1PR1 (sphingosine-1-phosphate receptor 1)
